Set: AQP2
Species: Homo sapiens
Database: Harmonizome dataset Pathway Commons Protein-Protein Interactions
Description: aquaporin 2 (collecting duct). This gene encodes a water channel protein located in the kidney collecting tubule. It belongs to the MIP/aquaporin family, some members of which are clustered together on chromosome 12q13. Mutations in this gene have been linked to autosomal dominant and recessive forms of nephrogenic diabetes insipidus. [provided by RefSeq, Oct 2008] (NCBI Entrez Gene Database, 359)
Link: http://www.ncbi.nlm.nih.gov/gene/359
Set type: interacting protein
Association: protein-protein associations from low-throughput or high-throughput protein-protein interaction data
Measurement: association by data aggregation

Genes (8):
MYO5B PRKACA PRKACB PRKACG RAB11A RAB11FIP2 SIPA1 UBC
